Set: glioblastoma
Species: Homo sapiens
Database: Enrichr library OMIM Expanded
Set type: genes associated with a disease
Resource: http://www.omim.org/downloads

Genes (83):
- ADCY1 (adenylate cyclase 1)
- ADCY2 (adenylate cyclase 2)
- ADCY5 (adenylate cyclase 5)
- ADORA2A (adenosine A2a receptor)
- ADRB2 (adrenoceptor beta 2)
- AHR (aryl hydrocarbon receptor)
- AIP (AHR interacting HSP90 co-chaperone)
- AKAP13 (A-kinase anchoring protein 13)
- APC (APC regulator of Wnt signaling pathway)
- ARHGEF4 (Rho guanine nucleotide exchange factor 4)
- ARNT (aryl hydrocarbon receptor nuclear translocator)
- AXIN2 (axin 2)
- BUB1 (BUB1 mitotic checkpoint serine/threonine kinase)
- CAV1 (caveolin 1)
- CAV3 (caveolin 3)
- CCND1 (cyclin D1)
- CDK1 (cyclin dependent kinase 1)
- CDX2 (caudal type homeobox 2)
- CEBPA (CCAAT enhancer binding protein alpha)
- CGA (glycoprotein hormones, alpha polypeptide)
- CREB1 (cAMP responsive element binding protein 1)
- CREBBP (CREB binding lysine acetyltransferase)
- CRHR1 (corticotropin releasing hormone receptor 1)
- CSNK2A1 (casein kinase 2 alpha 1)
- CSNK2A2 (casein kinase 2 alpha 2)
- CTBP1 (C-terminal binding protein 1)
- CTNNB1 (catenin beta 1)
- CXCR2 (C-X-C motif chemokine receptor 2)
- DMBT1 (deleted in malignant brain tumors 1)
- DRD1 (dopamine receptor D1)
- DRD2 (dopamine receptor D2)
- EGFR (epidermal growth factor receptor)
- EP300 (EP300 lysine acetyltransferase)
- ERBB2 (erb-b2 receptor tyrosine kinase 2)
- FOS (Fos proto-oncogene, AP-1 transcription factor subunit)
- FUS (FUS DNA/RNA binding protein)
- GIPC1 (GIPC PDZ domain containing family member 1)
- GNAI2 (G protein subunit alpha i2)
- GNAQ (G protein subunit alpha q)
- GNAS (GNAS complex locus)
- GTF2B (general transcription factor IIB)
- HDAC2 (histone deacetylase 2)
- HMGA2 (high mobility group AT-hook 2)
- HNF1A (HNF1 homeobox A)
- HNF1B (HNF1 homeobox B)
- HNF4A (hepatocyte nuclear factor 4 alpha)
- HSP90AA1 (heat shock protein 90 alpha family class A member 1)
- IGF1R (insulin like growth factor 1 receptor)
- IQGAP1 (IQ motif containing GTPase activating protein 1)
- JAK1 (Janus kinase 1)
- JAK2 (Janus kinase 2)
- KPNA2 (karyopherin subunit alpha 2)
- LGI1 (leucine rich glioma inactivated 1)
- LHB (luteinizing hormone subunit beta)
- LHCGR (luteinizing hormone/choriogonadotropin receptor)
- MEN1 (menin 1)
- NCOR2 (nuclear receptor corepressor 2)
- NFKB1 (nuclear factor kappa B subunit 1)
- NHERF1 (NHERF family PDZ scaffold protein 1)
- NR2F1 (nuclear receptor subfamily 2 group F member 1)
- OPRD1 (opioid receptor delta 1)
- PIK3R1 (phosphoinositide-3-kinase regulatory subunit 1)
- PLAG1 (PLAG1 zinc finger)
- POU2F1 (POU class 2 homeobox 1)
- PPARA (peroxisome proliferator activated receptor alpha)
- PPARG (peroxisome proliferator activated receptor gamma)
- PPP2CA (protein phosphatase 2 catalytic subunit alpha)
- PRKACA (protein kinase cAMP-activated catalytic subunit alpha)
- PTGIR (prostaglandin I2 receptor)
- PTK2 (protein tyrosine kinase 2)
- PTPN13 (protein tyrosine phosphatase non-receptor type 13)
- PTPRK (protein tyrosine phosphatase receptor type K)
- PTPRU (protein tyrosine phosphatase receptor type U)
- RELA (RELA proto-oncogene, NF-kB subunit)
- RGS18 (regulator of G protein signaling 18)
- SMAD1 (SMAD family member 1)
- STAT3 (signal transducer and activator of transcription 3)
- TFAP2A (transcription factor AP-2 alpha)
- THRA (thyroid hormone receptor alpha)
- TSHB (thyroid stimulating hormone subunit beta)
- TSHR (thyroid stimulating hormone receptor)
- VIPR1 (vasoactive intestinal peptide receptor 1)
- WDR11 (WD repeat domain 11)
